Organism: Homo sapiens
Source: Rat Genome Database disease ontology annotations
Evidence codes: EXP inferred from experiment; IAGP association of genotype and phenotype

Genes annotated directly (1):
- KRT1 (keratin 1): EXP from CTD; IAGP from OMIM; IAGP from ClinVar PMID:25741868

Disease: keratosis palmoplantaris striata 3
A keratosis palmoplantaris striata that has material basis in heterozygous mutation in the keratin-1 gene (KRT1) on chromosome 12q13.
Identifier: DOID:0081110
Synonyms: Keratosis Palmoplantaris Striata III; KPPS3; palmoplantar keratoderma, striate form 3; palmoplantar keratoderma, striate form III; PPKS3; SPPK3
Parent terms: is a autosomal dominant disease; is a keratosis palmoplantaris striata
